GO term: type Is terminal bouton
Species: Caenorhabditis elegans
Database: Gene Ontology annotations
Description: Terminal inflated portion of the axon of a glutamatergic neuron, containing the specialized apparatus necessary for the phasic release neurotransmitters that will induce the contraction of muscle. Type Is terminal boutons are smaller than type Ib terminal boutons.
Identifier: GO:0061177
Parent terms: is a type I terminal bouton
Aspect: cellular component
Evidence codes: IBA biological aspect of ancestor

Genes annotated directly (1):
- dnj-14 (J domain-containing protein): is active in, IBA
